Organism: Canis lupus familiaris
Source: Gene Ontology annotations
Aspect: biological process
Evidence codes: IEA electronic annotation

Genes annotated directly (1):
- SMO (smoothened, frizzled class receptor): involved in, IEA

Further genes annotated to more specific terms (4):
- CDHR2 (cadherin related family member 2)
- STK3 (serine/threonine kinase 3)
- FAP (fibroblast activation protein alpha)
- LATS2 (large tumor suppressor kinase 2)

GO term: contact inhibition
The series of events in which information about the density of cells in a population is received by direct cell-cell contact and is converted into a molecular signal, resulting in the cessation of cell growth or proliferation.
Identifier: GO:0060242
Parent terms: is a detection of cell density
Child terms with annotated genes: negative regulation of cell growth involved in contact inhibition (3); negative regulation of cell proliferation involved in contact inhibition (1)
